EDA2R
Homo sapiens, miEAA, NPInter mature

microRNAs (37):
- hsa-miR-3175
- hsa-miR-93-3p
- hsa-miR-3139
- hsa-miR-708-3p
- hsa-miR-106a-3p
- hsa-miR-576-3p
- hsa-miR-4302
- hsa-miR-373-3p
- hsa-miR-3166
- hsa-miR-106b-3p
- hsa-miR-3188
- hsa-miR-325
- hsa-miR-302a-3p
- hsa-miR-183-3p
- hsa-miR-519d-3p
- hsa-miR-520c-3p
- hsa-miR-297
- hsa-miR-28-3p
- hsa-miR-3152-3p
- hsa-miR-520b-3p
- hsa-miR-520e-3p
- hsa-miR-526b-3p
- hsa-miR-20b-3p
- hsa-miR-520a-3p
- hsa-miR-17-3p
- hsa-miR-372-3p
- hsa-miR-455-3p
- hsa-miR-20a-3p
- hsa-miR-610
- hsa-miR-27b-3p
- hsa-miR-302e
- hsa-miR-1226-3p
- hsa-miR-302b-3p
- hsa-miR-765
- hsa-miR-302c-3p
- hsa-miR-520d-3p
- hsa-miR-302d-3p
